GO term: arrestin family protein binding
Species: Sus scrofa
Database: Gene Ontology annotations
Description: Binding to a member of the arrestin family, proteins involved in agonist-mediated desensitization of G protein-coupled receptors.
Identifier: GO:1990763
Parent terms: is a protein binding
Aspect: molecular function
Evidence codes: IEA electronic annotation

Genes annotated directly: enables, IEA (9):
- ARRB1 (arrestin beta 1)
- ARRDC1 (arrestin domain containing 1)
- CHRM2 (cholinergic receptor muscarinic 2)
- DRD1 (dopamine receptor D1)
- GPR135 (G protein-coupled receptor 135)
- GPR61 (G protein-coupled receptor 61)
- GPR62 (G protein-coupled receptor 62)
- LOC102165807 (E3 ubiquitin-protein ligase Itchy homolog)
- SLC9A5 (solute carrier family 9 member A5)
